# MP:0000249 abnormal blood vessel physiology

Organism: Mus musculus
Source: Enrichr library MGI Mammalian Phenotype 2017
Set type: genes associated with a phenotype

Genes (23):
- Apoe (apolipoprotein E)
- Asic2 (acid-sensing ion channel 2)
- Cul3 (cullin 3)
- Eln (elastin)
- F3 (coagulation factor III, tissue factor)
- Fbln5 (fibulin 5)
- Fkbpl (FK506 binding protein-like)
- Gpx3 (glutathione peroxidase 3)
- Elk3 (ETS transcription factor ELK3)
- Kl (klotho)
- Nos3 (nitric oxide synthase 3, endothelial cell)
- Nox1 (NADPH oxidase 1)
- Odad2 (outer dynein arm docking complex subunit 2)
- P2rx4 (purinergic receptor P2X, ligand-gated ion channel 4)
- Prkg1 (protein kinase, cGMP-dependent, type I)
- Rgs2 (regulator of G-protein signaling 2)
- Sgcg (sarcoglycan, gamma (dystrophin-associated glycoprotein))
- Spp1 (secreted phosphoprotein 1)
- Smad6 (SMAD family member 6)
- Smtn (smoothelin)
- Smtnl1 (smoothelin-like 1)
- Tbxa2r (thromboxane A2 receptor)
- Timp3 (tissue inhibitor of metalloproteinase 3)
